# CA8

Organism: Homo sapiens
Source: Harmonizome dataset Pathway Commons Protein-Protein Interactions
Set type: interacting protein
Association: protein-protein associations from low-throughput or high-throughput protein-protein interaction data
Measurement: association by data aggregation

carbonic anhydrase VIII. The protein encoded by this gene was initially named CA-related protein because of sequence similarity to other known carbonic anhydrase genes. However, the gene product lacks carbonic anhydrase activity (i.e., the reversible hydration of carbon dioxide). The gene product continues to carry a carbonic anhydrase designation based on clear sequence identity to other members of the carbonic anhydrase gene family. The absence of CA8 gene transcription in the cerebellum of the lurcher mutant in mice with a neurologic defect suggests an important role for this acatalytic form. [provided by RefSeq, Jul 2008] (NCBI Entrez Gene Database, 767)

Genes (3):
ITPR1, LRCH4, UBC

Link: http://www.ncbi.nlm.nih.gov/gene/767
